Gene list: Vacuole
Species: Homo sapiens
Database: Harmonizome dataset COMPARTMENTS Text-mining Protein Localization Evidence Scores 2025
Description: A closed structure, found only in eukaryotic cells, that is completely surrounded by unit membrane and contains liquid material. Cells contain one or several vacuoles, that may have different functions from each other. Vacuoles have a diverse array of functions. They can act as a storage organelle for nutrients or waste products, as a degradative compartment, as a cost-effective way of increasing cell size, and as a homeostatic regulator controlling both turgor pressure and pH of the cytosol. (Gene Ontology, GO_0005773)
Link: http://amigo.geneontology.org/amigo/term/GO:0005773
Set type: cellular component
Association: protein-cellular component associations from automated text-mining of biomedical literature
Measurement: association by text-mining

Genes (1000):
BECN1, LAMP1, ATG5, MTOR, MAP1LC3B, SQSTM1, ATG7, CTSB, CTSS, CTSD, ULK1, GABARAPL1, ATG12, GABARAPL2, TFEB, LAMP2, DNAH8, AKT1, IL1B, TNF, FBF1, IL6, CASP3, IFNG, PIK3CG,
PIK3CA, PIK3CB, RAB5A, MAP1S, PIK3C3, GAPDH, BCL2, CD8A, CD4, CTSL, TP53, ATG16L1, PINK1, ATG3, MAP1B, INS, EEA1, MAP1LC3A, NPC1, ATG14, SNCA, ATG13, EGFR, ATP12A, ATP4A,
TGFB1, TLR4, CASP1, RB1CC1, PXDNL, IL10, GABARAP, APP, ANXA5, GBA1, RAB11A, TFRC, PRKN, RPS6KB1, BNIP3, CD300C, CD63, IL18, HSPA4, CYCS, NBR1, EGF, MYC, CALCOCO2, CD68,
APOE, NPC2, SMPD1, HSPA8, PIK3R4, OGA, STAT3, BAX, MCOLN1, HIF1A, CCL2, TLR2, TLR9, IL1A, UVRAG, ERBB2, CXCL8, ATG10, HSP90AA1, WIPI1, RHEB, ATG4B, GLB1, IL4, SCARB2,
SIRT1, NFKB1, IL2, RPTOR, OPTN, HSP90AB1, PTEN, CTNNB1, BNIP3L, CD44, IGF2R, CASP8, SRC, TLR7, ATG101, MYD88, ITGAM, MAPK3, CD274, CSF2, IFNB1, STX17, PTPRC, SCARB1, IDUA,
MGAM, JUN, TLR3, CTSK, IGF1, MMP9, BCL2L1, AMBRA1, TSC2, SCGB1D1, CASP9, IFNA1, ACE2, CD86, FOXO3, VPS35, FN1, LRRK2, HSPA5, WIPI2, TARDBP, TBK1, CANX, GUSB, PPARG,
RAB7A, PPARGC1A, ASAH1, MPO, ATP13A2, MFN2, PARP1, GSK3B, TFE3, TSG101, HMOX1, GPT, FCGRT, DNM1L, CD36, PPT1, TOMM20, FUNDC1, SLC11A1, PPA1, PCSK9, RRAGC, ICAM1, AIF1, CD80,
RIGI, ITGAX, CTSC, NFE2L2, IRF3, MAPT, SOD1, BACE1, CD34, GZMB, FCGR3B, EIF4EBP1, CAV1, RAB27A, KEAP1, CALR, CTSA, VAMP8, TCIRG1, ERVW-1, RUBCN, GSDMD, TRAF6, STAT1, LGMN,
FOXO1, EIF2AK3, ULK2, HMGB1, CLN3, VPS4A, CALM3, NCOA4, CD40, LOC124905743, CCL5, VCP, RAB4A, CXCR4, ESR1, CD9, CTSG, NEDD4, ATG9A, ATP6V0A1, CYBB, RRAGA, ELANE, CDKN2A, VDAC1,
FASLG, VAMP7, TREM2, FURIN, CALML3, TPCN2, MYH14, CALML5, SLCO6A1, CD81, GOLPH3, CALML4, CALML6, CTLA4, IL13, GPX4, CGAS, ABCA1, SORT1, STK11, BDNF, CCND1, VPS39, MAP1LC3C, LTF,
GPX3, MRC1, SNAP29, CSF1, AIM2, ATP6V0A4, ATP6V1A, PECAM1, GPX2, PSEN1, CBL, CCL3, ERVFRD-1, PARK7, FBXO32, HDAC6, RIPK1, ERV3-1, GPX7, GPX8, IRGM, NOD2, GPX5, CDC42, GPX6,
BECN2, ATF6, TYRP1, TMPRSS2, CLCN7, LRP2, GFAP, ERN1, PPARA, ZFYVE1, FIS1, HGS, TLR8, INSR, MT1E, ARSA, XBP1, MFN1, PTGS2, MMP2, HMGCR, MAPK8, ATP6V0A2, RAB8A, NEDD4L,
CTRL, FOXP3, CD19, MYB, CTNS, GALNS, TAX1BP1, SLC38A9, RAB10, GALC, RABIF, AGFG1, EIF2AK2, CFTR, MCL1, DNTT, NLRC4, PRKACB, FTH1, ARF1, IDS, STUB1, RHOA, ATG4A, PRKACG,
GRN, ARF6, SGSH, TNFRSF1A, RRAGB, TGOLN2, RIPK3, MLKL, CTSZ, SNX1, CXCL12, UGCG, SREBF1, SLC2A1, CTSH, CREB1, NAGLU, RRAGD, NFKBIA, IGF1R, MAVS, ATM, TNFSF11, CD163, KIT,
ACE, THY1, DRAM1, LEP, MLST8, APOB, CX3CR1, CSF3, SLC11A2, C1D, IRF7, GCG, CLEC7A, CXCL1, VPS26A, GOLGA2, PKM, ATG4D, CDPF1, JAK2, ATP6V1B2, PRTN3, NGF, BRAF, EIF2S1,
VPS18, CD28, CD209, RPS6KB2, LAMTOR1, SYK, MDM2, RAB1A, SERPINA1, BCL2L11, CCL4, VTI1B, DNAJB1, UBA1, CCR5, VCAM1, IFIH1, SPI1, BIRC5, CCR2, RAB35, CSF1R, ATG4C, ATP6V0C, LGALS4,
C3, ABCB1, TLR1, CD47, TPCN1, NCAM1, LCN2, SESN2, ZUP1, BAG3, MITF, CLTC, B2M, SREBF2, HDAC9, RICTOR, PDCD1, KDR, IFI30, VPS29, TMEM106B, HAMP, CD1D, LYST, PLEK,
IDO1, ANKRD44, GSR, NT5E, VMP1, M6PR, IFNAR1, PLEK2, IGF2, ACP5, CDK4, VPS11, CKM, ITPR1, ABL1, IRS1, SIRT3, FLCN, CHAMP1, PNPLA2, TJP1, IL5, CLN6, LGALS8, H3-4,
CKB, H3-5, H3-7, IL15, PLIN2, COX4I1, SLC2A4, CHIT1, GAA, TLR5, ATP6AP2, HSPB3, KLRK1, ARRB1, CKMT1B, USP8, CKMT2, LAPTM4B, ATG2A, MAN2B1, CD40LG, VPS16, MAPK1, ATP6V1B1, CHMP2B,
DNM2, CLN5, NLRP1, ENG, NOD1, CTRB1, CST3, APAF1, RETREG1, SOD2, CLTCL1, ARRB2, CD38, FCGR1A, IKBKB, NTRK1, TRIM63, FGF7, FADD, TFAM, CTRB2, SPHK1, CLU, SMPD2, FOS,
MCOLN3, HSP90B1, PCNA, ADIPOQ, DDIT3, PYCARD, HPGDS, XIAP, LOX, APOA1, ISG15, SOX2, FCGR2A, IL1R1, SLC40A1, ITGB1, FUS, DPP4, YKT6, ERLN, ATF4, CTSF, NQO1, RPS6, SNAP23,
RAB32, PGK1, POTEF, TXNIP, EFNA5, ITPR3, HSPB1, RBFOX3, ABCG2, AKT1S1, SORL1, PLEKHM1, DEPTOR, CD33, ESX1, CASP7, CD74, MAP2K1, VWF, OSBP, ARL8B, AXL, FGF10, RUNX2, ATP6AP1,
IL3, TNFSF10, ANXA2, ITGB2, ABCG1, GNPTAB, CD276, JAK1, CCR7, PI3, FGF4, TNFRSF10B, TYR, FGF8, EIF4E, PLG, ENTPD2, WDR45, FGF9, FGF18, IFITM3, RAB29, SMAD2, FGF5, VAMP3,
UBQLN2, BRCA1, NOTCH1, ADAM10, EPS15, CDH2, FGF20, FGF17, SNAI1, CXCL9, TMEM175, FGF16, MFF, FCGR2B, CDK2, MAN2C1, IL33, FGF6, TCHP, CAMKK2, PDGFRB, FGF3, SDC1, SYP, BST2,
DHFR, SYT7, TH, SLC3A2, FGF22, ATP6V1H, POMC, CUL3, GM2A, UNC93B1, FASN, TNFRSF8, ANPEP, TLR6, RAB27B, CD69, ATP6V0D2, SERPINE1, MUC1, FUCA1, TYROBP, CLN8, CDK1, NSF, GBA2,
SEC22B, IRF1, TIMP1, RAB6A, PSEN2, RAB2A, CD1C, ATG2B, CUBN, MMP3, BIN1, STX7, PROM1, FOLR2, SELL, CCZ1B, GJA1, FTL, IL22, PARL, PLIN1, ADAM17, DDX53, TRAF3, ATP7A,
DAPK1, MCOLN2, LAP3, AGER, EPG5, WDFY3, CFLAR, ATG9B, IDE, POU5F1, VAMP2, ASGR1, PTK2, XPR1, SMAD3, ACSL4, STX6, IRAK1, BSG, EPAS1, MERTK, CTSE, SPTLC3, UCHL1, ERBB3,
GRB2, OCLN, TBC1D15, LDHA, SEC61A1, DICER1, FYN, IL7, PRG2, FIG4, TRIM21, ATP6V0D1, LMNB1, SPTLC1, DDIT4, HAVCR2, EIF2AK4, EPCAM, EDN1, ADRB2, CDK5, CHUK, CCNL2, SMPD3, NOX4,
HSPA1B, DIABLO, KNG1, KLF4, PMEL, ARL5B, SLC7A11, HLA-DMA, CX3CL1, HSPB8, ANXA1, CHMP2A, ABCC1, SELE, HSPB2, IDH1, ARG2, SPTLC2, LPL, CAPN1, PRKCA, ITIH4, LAMTOR2, DNM1, SLC17A5,
ADCY10, RELA, STAT5A, PPIG, TRAT1, NANOG, ACO1, BAG1, MAPK14, GNPTG, CXCR2, CIDEB, STAT5B, ATP6V1C1, FOLR3, VAC14, SDCBP, SOCS3, SIRPA, SKP1, GNE, TNFRSF10A, LCK, SLC30A1, VPS33A,
HPRT1, FLOT1, SHH, KDELR1, SMAD4, LAG3, MAP3K5, MMP14, BCR, TBL1X, STAT6, CXCL2, MSTN, LAMP3, PMAIP1, IZUMO1R, SUMF1, BGLAP, GNLY, GBP1, VAPA, CMA1, LMLN, SIRT2, CCNB1,
A2M, LAMTOR4, HRAS, LOC102724560, APOL1, SPHK2, COL1A1, PDCD6IP, P2RY12, GOLGB1, WAS, PGR, IKBKG, ALK, TFEC, CDH5, HAVCR1, HDAC1, CD83, MMUT, SMURF1, CD1B, F3, STEAP3, STX4,
CXCR3, H6PD, PLAU, DHX58, SGK1, IREB2, VAPB, FLT3, E2F1, P2RX7, LY75-CD302, EP300, MMEL1, HSPA9, USP14, ATP6V1E1, MMP13, BTK, IDO2, GZMA, CD24, NRP1, H2BC21, ATXN3, LAPTM5,
SLC9A1, SLC7A5, CAPN2, AGO2, LYN, BCL2L13, NCR1, FGF13, GPT2, SOX9, SNX27, THBS1, HSPD1, XDH, FKBP1A, TGFA, MUL1, PTPN11, STIM1, PICALM, CCN2, SH3GLB1, MX1, SYNJ1, PLA2G15,
ACHE, ITGAE, LAMTOR5, TMEM192, ACAN, CA9, SCD, CD82, AXIN1, HLA-A, MFSD8, EEF1A1, NES, DNASE2, BANF1, CD22, VCL, TOLLIP, NLRX1, KITLG, IFNA2, TMEM119, CCL20, RAC2, CYP2E1,
GSDMA, PLA2G6, CYP3A4, CEACAM5, HGSNAT, GLUL, OLR1, LIPE, SLC15A4, UNC13D, OSTM1, TG, LY96, PDGFRA, MCU, IDH2, BTRC, CTTN, VPS8, SNX2, TERT, KCNA3, ENTPD1, FABP4, RNF103-CHMP3,
TIMD4, G6PC1, PANX1, CUL1, CASTOR1, MEFV, SNX3, SNAPIN, PHB2, FOLH1, PCSK1, PDCD1LG2, ENO2, EGR1, NRAS, VPS45, SOCS1, DNMT1, UBE3A, UBE2S, APEX1, IKBKE, CP, CDKN1B, ATF3,
FGF21, STAT2, PLIN3, RAB38, NCF1, CA2, NFATC1, RAB7B, SLC1A5, DPP7, CLCN3, FUCA2, NEU4, EZR, NTRK2, PF4, NAGA, VPS28, DCTN1, UBQLN1, SIGLEC1, SNX5, CASP2, ACTA1, MAPKAP1,
CXCL11, HCLS1, STX5, CCNA2, FLT1, PGAM5, IRF8, MAOB, SEC13, SLC29A3, PLAT, PSMD5, PLK1, MAF, SLC30A10, TMC6, SDHC, RAB14, GBP2, MSR1, ACLY, KLRD1, VPS13C, SH2D3A, TRPV1,
CLCN5, VTN, SLC6A3, KLRC1, ZEB1, TRIM16, NR1H4, CDK6, CST7, PTPN1, YAP1, H2AX, CCPG1, TBC1D7, CHEK1, SEC62, SLC66A1, LMNA, XPO1, STAM, EPHA2, SPG11, NEK7, STAMBP, RAB22A
